# SLC39A14

Organism: Homo sapiens
Source: miEAA, NPInter mature

microRNAs (39):
hsa-miR-4328 hsa-miR-618 hsa-miR-570-3p hsa-miR-34b-3p hsa-miR-31-3p hsa-miR-1226-3p hsa-miR-2052 hsa-miR-548n hsa-miR-643 hsa-miR-4268 hsa-miR-1233-3p hsa-miR-29b-1-5p hsa-miR-3157-5p hsa-miR-634 hsa-miR-1323 hsa-miR-4644 hsa-miR-577 hsa-miR-185-3p hsa-miR-938 hsa-miR-3120-3p hsa-miR-544a hsa-miR-450b-3p hsa-miR-629-3p hsa-miR-516b-3p hsa-miR-708-3p
hsa-miR-205-3p hsa-miR-3155a hsa-miR-376a-5p hsa-miR-484 hsa-miR-548l hsa-miR-15b-5p hsa-miR-186-3p hsa-miR-4306 hsa-miR-150-3p hsa-miR-331-3p hsa-miR-630 hsa-miR-3137 hsa-miR-548o-3p hsa-miR-633
